# cytoskeleton-nuclear membrane anchor activity

Organism: Mus musculus
Source: Gene Ontology annotations
Aspect: molecular function
Evidence codes: IBA biological aspect of ancestor; IEA electronic annotation

The binding activity of a molecule that brings together a cytoskeletal protein or protein complex and a nuclear membrane lipid or membrane-associated protein, in order to maintain the localization of the cytoskeleton at a specific location of the nuclear membrane.

Genes annotated directly (5):
- Akap6 (A kinase anchor protein 6): enables, IBA
- Sun1 (Sad1 and UNC84 domain containing 1): enables, IEA
- Sun2 (Sad1 and UNC84 domain containing 2): enables, IEA
- Syne1 (spectrin repeat containing, nuclear envelope 1): enables, IBA
- Syne2 (spectrin repeat containing, nuclear envelope 2): enables, IBA

Identifier: GO:0140444
Synonyms: cytoskeletal protein-nuclear membrane adaptor activity; cytoskeletal protein-nuclear membrane anchor activity; cytoskeleton nuclear membrane anchor activity; nuclear membrane-cytoskeleton anchor activity
Parent terms: is a protein-membrane adaptor activity
